Organism: Homo sapiens
Source: DSigDB
Evidence: text mining of abstracts

Genes named with it (1):
- RYR1 (ryanodine receptor 1): PMID 19718543, 22001562, 25020774, 25020774, 21989257, 21989257

Compound: UNII-EBY0ENK2GQ
